congenital muscular dystrophy-dystroglycanopathy type A3
Xenopus laevis, Alliance of Genome Resources disease annotations

A congenital muscular dystrophy-dystroglycanopathy type A that has material basis in homozygous or compound heterozygous mutation in POMGNT1 on 1p34.1.

Identifier: DOID:0111236
Synonyms: congenital muscular dystrophy-dystroglycanopathy with brain and eye anomalies type A3; MDDGA3; muscular dystrophy-dystroglycanopathy (congenital with brain and eye anomalies), type A, 3; Walker-Warburg syndrome or muscle-eye-brain disease, POMGNT1-related
Parent terms: is a congenital muscular dystrophy-dystroglycanopathy type A
Evidence codes: IEA electronic annotation

Associated genes (2):
- pomgnt1.S (protein O-linked mannose N-acetylglucosaminyltransferase 1 (beta 1,2-) S homeolog): implicated via orthology, IEA based on POMGNT1 (Hsa)
- pomgnt1.L (protein O-linked mannose N-acetylglucosaminyltransferase 1 (beta 1,2-) L homeolog): implicated via orthology, IEA based on POMGNT1 (Hsa)
